Organism: Rattus norvegicus
Source: Gene Ontology annotations
Aspect: molecular function
Evidence codes: EXP inferred from experiment; IBA biological aspect of ancestor; IDA direct assay; IEA electronic annotation; TAS traceable author statement

Genes annotated directly (2):
- Acox3: enables, EXP PMID:1400324; IDA PMID:8026493; IDA PMID:8654595; TAS PMID:8706733; 2 more
- Acox2: enables, IEA

GO term: pristanoyl-CoA oxidase activity
Catalysis of the reaction: (2S)-pristanoyl-CoA + O2 = (2E)-pristenoyl-CoA + H2O2.
Identifier: GO:0016402
Parent terms: is a acyl-CoA oxidase activity
